inositol biosynthetic process
Sus scrofa, Gene Ontology annotations

The chemical reactions and pathways resulting in the formation of inositol, 1,2,3,4,5,6-cyclohexanehexol, a growth factor for animals and microorganisms.

Identifier: GO:0006021
Synonyms: inositol anabolism; inositol biosynthesis; inositol formation; inositol synthesis; vitamin Bh biosynthesis; vitamin Bh biosynthetic process
Parent terms: is a inositol metabolic process; is a polyol biosynthetic process
Aspect: biological process
Evidence codes: IBA biological aspect of ancestor; IEA electronic annotation

Genes annotated directly (3):
- IMPA1 (inositol monophosphatase 1): involved in, IEA
- IMPA2 (inositol monophosphatase 2): involved in, IEA
- ISYNA1 (inositol-3-phosphate synthase 1): involved in, IEA; IBA
